GO term: 2-hydroxyacyl-CoA lyase activity
Species: Bos taurus
Database: Gene Ontology annotations
Description: Catalysis of the reaction: a 2-hydroxy fatty acyl-CoA = a fatty aldehyde + formyl-CoA. The reaction acts on 2-hydroxy-3-methyl-branched fatty acyl-CoA and 2-hydroxy-long-chain fatty acyl-CoA.
Identifier: GO:0106359
Parent terms: is a aldehyde-lyase activity
Aspect: molecular function
Evidence codes: IEA electronic annotation

Genes annotated directly (1):
- HACL1 (2-hydroxyacyl-CoA lyase 1): enables, IEA
